Organism: Homo sapiens
Source: Harmonizome dataset HuGE Navigator Gene-Phenotype Associations
Set type: phenotype
Association: gene-phenotype associations by automated GWAS curation
Measurement: genetic association by text-mining

Genes (389):
ABCB1, ABCC8, ABCG2, ABO, ACACB, ACADM, ACADS, ACE, ACSM2B, ACTA1, ACY3, ADAM17, ADAMTS9, ADD1, ADH1B, ADH1C, ADH4, ADH7, ADIPOQ, ADIPOR1, ADIPOR2, ADRA2A, ADRB1, ADRB2, ADRB3,
AGER, AGMAT, AGRP, AGT, AGTR1, AGTR2, AHR, AKR1C1, ALDH1B1, ALDH2, ALOX5, ALPK1, ALPL, ALX4, AMPD1, ANK1, ANKS1B, APLN, APOA4, APOA5, APOC3, APOE, APOL1, AS3MT, ATF6,
ATM, ATP11A, ATP1A1, BCDIN3D, BDKRB2, BDNF, BRCA1, BRCA2, CAMK1D, CAPN10, CASP8, CASP9, CASQ1, CAT, CCL11, CCL2, CCL5, CD36, CD40, CDC123, CDKAL1, CDKN2A, CDKN2B, CELA2B, CETP,
CHST3, CISD2, CLEC16A, CLPS, COMT, CPB2, CPS1, CPT1B, CPT2, CREB1, CRP, CSNK1D, CTLA4, CTNNBL1, CTRB1, CTRB2, CYBA, CYP11B2, CYP19A1, CYP1A1, CYP2C19, CYP3A4, CYP3A5, DCTN5, DNAJC16,
EDN1, EDNRA, ELOVL2, ENPEP, ENPP1, ESR1, ETFDH, ETV5, EXT2, F13A1, F2, F5, F7, F8, FABP1, FADS1, FAIM2, FAM78B, FAS, FASLG, FGB, FGFR2, FN3K, FOXC2, FOXO1,
FRA1H, FTO, FUT2, G6PC2, GALT, GCG, GCK, GCKR, GLS2, GNAS, GNB3, GNGT2, GNPDA2, GP1BA, GP6, GPX1, GRK4, GSTA1, GSTM1, GSTP1, GSTT1, GYS1, HFE, HHEX, HK1,
HLA-A, HLA-B, HLA-C, HLA-DQA1, HLA-DQB1, HLA-DRB1, HLA-DRB5, HMGCR, HMOX1, HNF1A, HNF1B, HNF4A, HP, HPS5, HSD17B1, HSPA1A, HSPA1B, HSPA1L, HSPD1, HYMAI, IAPP, IDE, IFI30, IFNG, IFNL3,
IGF1, IGF1R, IGF2, IGF2BP2, IGF2R, IL10, IL12A, IL12B, IL15, IL18, IL1A, IL1B, IL1RN, IL2, IL23R, IL2RA, IL4, IL6, IL6R, INS, INSIG2, IRF5, IRGM, IRS1, IRS2,
ITGB2, ITLN1, ITLN2, IVD, JAK1, JAZF1, KCNJ1, KCNJ11, KCNQ1, KCTD15, KLF11, KLKB1, LACTB, LCT, LEP, LEPR, LGR5, LIPC, LIPG, LOX, LPA, LPL, LTA, LYPLAL1, MAF,
MAFA, MC4R, MEF2A, MEF2D, MIF, MMP2, MMP3, MMP9, MOK, MRAS, MSRA, MT-CYB, MT-ND1, MT-ND4, MT-TL1, MT-TL2, MTAP, MTCH2, MTHFR, MTMR9, MTNR1B, MTTP, MYH9, NAMPT, NAP1L5,
NAT2, NAT8, NCOA6, NCR3, NDUFAB1, NEGR1, NEUROD1, NFATC4, NLRP1, NOS1AP, NOS3, NOTCH2, NOX4, NPC1, NPPA, NPY, NR0B2, NR3C1, NT5E, OLR1, OPLAH, OR10R3P, P2RX7, PALB2, PAX4,
PCK1, PCK2, PDE4D, PDGFD, PDX1, PDXDC1, PFKP, PHGDH, PKD2L1, PKLR, PLA2G10, PLA2G7, PLAGL1, PNPLA3, POMC, PON1, POR, PPARA, PPARG, PPARGC1A, PPARGC1B, PRKAA1, PRKAA2, PRKAB1, PRKAB2,
PRKAG1, PRKAG2, PRKAG3, PROCR, PRODH, PRSS1, PTER, PTGDS, PTGS1, PTGS2, PTPN1, PTPN22, RELA, REN, RETN, SCD, SCG3, SCNN1A, SEC16B, SELENOS, SERPINA3, SERPINE1, SH2B1, SIAE, SLC12A3,
SLC16A10, SLC16A9, SLC22A1, SLC22A2, SLC22A4, SLC2A1, SLC2A10, SLC2A2, SLC2A9, SLC30A8, SLC47A1, SLC47A2, SLC6A13, SLC6A4, SLC7A6, SLCO1B1, SOD1, SOD2, SOD3, SORBS1, SPINK1, SPTA1, SREBF1, STEAP4, STK11,
TBXA2R, TCF20, TCF7L2, TERC, TFAP2B, TGFB1, TH, THADA, THBD, THBS1, THEM4, TIAM1, TIMP2, TLR4, TMEM114, TMEM18, TMPRSS6, TNF, TNFRSF1B, TNFSF4, TP53, TPH2, TREH, TRL-TAG1-1, TSPAN1,
TSPAN8, TXNIP, TYMP, UBL5, UCP1, UCP2, UGT1A1, UMODL1, USF1, VDR, VEGFA, VWF, WFS1, WNK4

Set: Diabetes Mellitus
